CLCA2 (Homo sapiens): relations recorded in curated interaction databases

CLCA2 interacts with ADGRG2 (HPRD) [PMID 15174051]; ADRA1B (HPRD) [PMID 15174051]; AGA (HPRD) [PMID 15174051]; AHSG (HPRD) [PMID 15174051]; ALB (IntAct/BioGRID/HPRD) [PMID 15174051]; AMPD3 (HPRD) [PMID 15174051]; AP1M1 (HPRD) [PMID 15174051]; AP4E1 (HPRD) [PMID 15174051]; APOA1 (HPRD) [PMID 15174051]; APOA2 (HPRD) [PMID 15174051]; APOA4 (HPRD) [PMID 15174051]; APOC1 (HPRD) [PMID 15174051]; APOC2 (HPRD) [PMID 15174051]; APOC3 (HPRD) [PMID 15174051]; APOE (HPRD) [PMID 15174051]; ATM (HPRD) [PMID 15174051]; BBC3 (HPRD) [PMID 15174051]; BIRC3 (BioGRID) [PMID 30948266]; CABLES1 (HPRD) [PMID 15174051]; CAMTA1 (HPRD) [PMID 15174051]; CDC45 (HPRD) [PMID 15174051]; CDCP1 (HPRD) [PMID 15174051]; CEP44 (HPRD) [PMID 15174051]; CFB (HPRD) [PMID 15174051]; CFD (HPRD) [PMID 15174051].
CLCA2 interacts with CFH (HPRD) [PMID 15174051]; CHKB (HPRD) [PMID 15174051]; CNOT1 (HPRD) [PMID 15174051]; CRB1 (HPRD) [PMID 15174051]; CROT (HPRD) [PMID 15174051]; CST3 (HPRD) [PMID 15174051]; CTSL (HPRD) [PMID 15174051]; DCD (HPRD) [PMID 15174051]; DERL1 (HPRD) [PMID 15174051]; DGKG (HPRD) [PMID 15174051]; DICER1 (HPRD) [PMID 15174051]; DMD (HPRD) [PMID 15174051]; F2 (HPRD) [PMID 15174051]; F7 (HPRD) [PMID 15174051]; FGA (HPRD) [PMID 15174051]; FN1 (HPRD) [PMID 15174051]; GABBR1 (HPRD) [PMID 15174051]; GARIN5B (HPRD) [PMID 15174051]; GCN1 (HPRD) [PMID 15174051]; GFAP (HPRD) [PMID 15174051]; GJC2 (HPRD) [PMID 15174051]; GRAP2 (HPRD) [PMID 15174051]; GSN (HPRD) [PMID 15174051]; H2BC12L (IntAct/BioGRID) [PMID 30021884]; HP (HPRD) [PMID 15174051].
CLCA2 interacts with HPX (HPRD) [PMID 15174051]; IGDCC4 (HPRD) [PMID 15174051]; IGHG1 (HPRD) [PMID 15174051]; IGKC (HPRD) [PMID 15174051]; ITGA2 (HPRD) [PMID 15174051]; ITGB4 (HPRD) [PMID 12110680, 14512419, 15987802]; ITGB5 (HPRD) [PMID 15174051]; ITIH1 (HPRD) [PMID 15174051]; JARID2 (HPRD) [PMID 15174051]; KCNMA1 (HPRD) [PMID 15174051]; KLK3 (HPRD) [PMID 15174051]; KRT1 (HPRD) [PMID 15174051]; KRT10 (HPRD) [PMID 15174051]; KRT13 (HPRD) [PMID 15174051]; KRT14 (HPRD) [PMID 15174051]; KRT16 (HPRD) [PMID 15174051]; KRT5 (HPRD) [PMID 15174051]; KRT6A (HPRD) [PMID 15174051]; KRT6B (HPRD) [PMID 15174051]; KRT9 (HPRD) [PMID 15174051]; LAT (HPRD) [PMID 15174051]; LDB3 (HPRD) [PMID 15174051]; MIA2 (HPRD) [PMID 15174051]; MYL4 (HPRD) [PMID 15174051]; NCOA3 (HPRD) [PMID 15174051].
CLCA2 interacts with NDC1 (IntAct/BioGRID) [PMID 28514442]; NLRC4 (HPRD) [PMID 15174051]; NPHS1 (HPRD) [PMID 15174051]; OBSL1 (HPRD) [PMID 15174051]; OR2T6 (HPRD) [PMID 15174051]; OR3A2 (HPRD) [PMID 15174051]; OR8D2 (HPRD) [PMID 15174051]; PALB2 (HPRD) [PMID 15174051]; PCDH1 (HPRD) [PMID 15174051]; PCED1B (HPRD) [PMID 15174051]; PDE4B (HPRD) [PMID 15174051]; PDZRN4 (HPRD) [PMID 15174051]; PEG3 (HPRD) [PMID 15174051]; PF4V1 (HPRD) [PMID 15174051]; PLA2G4F (HPRD) [PMID 15174051]; PLAG1 (HPRD) [PMID 15174051]; POU6F2 (HPRD) [PMID 15174051]; PPBP (HPRD) [PMID 15174051]; PRG4 (HPRD) [PMID 15174051]; PRSS3 (HPRD) [PMID 15174051]; QTRT2 (HPRD) [PMID 15174051]; RANBP2 (HPRD) [PMID 15174051]; RANBP3 (HPRD) [PMID 15174051]; RESF1 (HPRD) [PMID 15174051]; RLF (HPRD) [PMID 15174051].
CLCA2 interacts with RPS21 (BioGRID) [PMID 26344197]; RYR2 (HPRD) [PMID 15174051]; SACS (HPRD) [PMID 15174051]; SCAF1 (HPRD) [PMID 15174051]; SCN5A (HPRD) [PMID 15174051]; SEC61B (HPRD) [PMID 15174051]; SEMA6C (HPRD) [PMID 15174051]; SERPING1 (HPRD) [PMID 15174051]; SETX (HPRD) [PMID 15174051]; SGO2 (HPRD) [PMID 15174051]; SH3BP5 (HPRD) [PMID 15174051]; SLA2 (HPRD) [PMID 15174051]; SLC1A5 (HPRD) [PMID 15174051]; SLC25A13 (HPRD) [PMID 15174051]; SLC9A8 (HPRD) [PMID 15174051]; SORBS3 (HPRD) [PMID 15174051]; SPAST (HPRD) [PMID 15174051]; SPATA31A7 (HPRD) [PMID 15174051]; ST13 (HPRD) [PMID 15174051]; THRAP3 (HPRD) [PMID 15174051]; TIAM1 (HPRD) [PMID 15174051]; TLN2 (HPRD) [PMID 15174051]; TMEM115 (HPRD) [PMID 15174051]; TRAPPC11 (HPRD) [PMID 15174051]; TSC22D1 (HPRD) [PMID 15174051].
CLCA2 interacts with TTN (HPRD) [PMID 15174051]; TTPAL (HPRD) [PMID 15174051]; TTR (HPRD) [PMID 15174051]; ZNF232 (HPRD) [PMID 15174051]; ZNF292 (HPRD) [PMID 15174051].